alpha-1,4-N-acetylgalactosaminyltransferase activity
Gallus gallus, Gene Ontology annotations

Catalysis of the reaction: an N-acetyl-beta-D-galactosaminyl derivative + UDP-N-acetyl-alpha-D-galactosamine = an N-acetyl-alpha-D-galactosaminyl-(1->4)-N-acetyl-beta-D-galactosaminyl derivative + UDP + H+.

Identifier: GO:0035248
Synonyms: alpha-1,4-GalNAc transferase activity
Parent terms: is a acetylgalactosaminyltransferase activity
Aspect: molecular function
Evidence codes: IEA electronic annotation

Genes annotated directly (1):
- EXTL2 (exostosin like glycosyltransferase 2): enables, IEA
